# Intravascular papillary endothelial hyperplasia

Organism: Homo sapiens
Source: Enrichr library Rare Diseases AutoRIF Gene Lists
Set type: genes associated with a disease
Resource: https://amp.pharm.mssm.edu/geneshot/

Genes (17):
VIM, MKI67, PDPN, IDE, SLCO2A1, PDGFRB, CD34, CD68, MOS, HPCA, PCNA, MSC, FES, VEGFA, HIF1A, GAN, NMS
